Relations of Homo sapiens USF2 in curated interaction databases, through Pathway Commons

USF2 interacts with ADAMTS12 (IntAct/BioGRID) [PMID 26186194, 28514442, 33961781]; APEX1 (BioGRID) [PMID 28986522]; ATF1 (BioGRID) [PMID 17353931]; BIRC5 (IntAct/BioGRID) [PMID 17353931]; BRCA1 (BioGRID/HPRD) [PMID 14502648]; CALML3 (BioGRID) [PMID 33961781]; CALML5 (IntAct) [PMID 17353931]; CCDC102B (IntAct/BioGRID) [PMID 28514442]; CCL3L1 (IntAct) [PMID 33179750]; CCL3L3 (IntAct) [PMID 33179750]; CDC42 (IntAct) [PMID 21311754]; CIC (BioGRID) [PMID 29844126]; ENTREP1 (IntAct) [PMID 34927784]; EP300 (BioGRID/HPRD) [PMID 10434034]; EPAS1 (BioGRID) [PMID 23991099]; EPO (BioGRID) [PMID 23991099]; ESR2 (BioGRID) [PMID 29509190]; FHL2 (BioGRID) [PMID 33961781]; FOS (IntAct/BioGRID/HPRD) [PMID 1589769, 25416956]; FOSL2 (IntAct/BioGRID) [PMID 28514442, 33961781]; FOXJ2 (IntAct/BioGRID) [PMID 25609649]; FUS (IntAct/BioGRID) [PMID 17353931]; H4C1 (BioGRID) [PMID 30804502]; H4C11 (BioGRID) [PMID 30804502]; H4C12 (BioGRID) [PMID 30804502].
USF2 interacts with H4C13 (BioGRID) [PMID 30804502]; H4C14 (BioGRID) [PMID 30804502]; H4C15 (BioGRID) [PMID 30804502]; H4C16 (BioGRID) [PMID 30804502]; H4C2 (BioGRID) [PMID 30804502]; H4C3 (BioGRID) [PMID 30804502]; H4C4 (BioGRID) [PMID 30804502]; H4C5 (BioGRID) [PMID 30804502]; H4C6 (BioGRID) [PMID 30804502]; H4C8 (BioGRID) [PMID 30804502]; H4C9 (BioGRID) [PMID 30804502]; HSPA4L (IntAct/BioGRID) [PMID 17353931]; IGF2R (BIND) [PMID 12857727]; IGHG2 (IntAct) [PMID 17353931]; ING1 (BioGRID) [PMID 33961781]; LZTS2 (IntAct/BioGRID) [PMID 25416956]; MAF (BioGRID/HPRD) [PMID 9070273]; NFYA (HPRD) [PMID 12791656]; NPM1 (IntAct/BioGRID) [PMID 17353931]; PHAX (BioGRID) [PMID 35271311]; PPARGC1A (BioGRID/HPRD) [PMID 12611894]; PSG1 (BioGRID) [PMID 26186194]; PTP4A2 (IntAct/BioGRID) [PMID 17353931]; RARA (BioGRID) [PMID 17353931]; RELA (IntAct/BioGRID) [PMID 20936779].
USF2 interacts with RPL3 (IntAct) [PMID 17353931]; S100A8 (IntAct/BioGRID) [PMID 17353931]; S100A9 (IntAct/BioGRID) [PMID 17353931]; SERPINB3 (IntAct/BioGRID) [PMID 17353931]; SERPINB4 (IntAct/BioGRID) [PMID 17353931]; SERPINE1 (BioGRID) [PMID 23991099]; SPRR1B (IntAct) [PMID 17353931]; TEAD2 (IntAct/BioGRID) [PMID 25416956]; TFAP4 (BioGRID) [PMID 19505873]; TRPV5 (IntAct) [PMID 17353931]; USF1 (IntAct/BioGRID/HPRD) [PMID 8576131, 9053857, 15014447, 16943425, 17353931, 17846119 and 6 more]; VEGFA (BioGRID) [PMID 23991099]; XCL1 (IntAct) [PMID 33179750].
USF2 is in a complex with USF1 (IntAct/CORUM) [PMID 14573800, 14681455].